# tRNA wobble position uridine thiolation

Organism: Candida dubliniensis CD36
Source: Gene Ontology annotations
Aspect: biological process
Evidence codes: IEA electronic annotation

The process in which a uridine residue at position 34 in the anticodon of a tRNA is post-transcriptionally thiolated at the C2 position. This process involves transfer of a sulfur from L-cysteine to position C2 by several steps.

Genes annotated directly (1):
- SPL1 (Spl1p): acts upstream of or within, IEA

Identifier: GO:0002143
Synonyms: tRNA wobble uridine thiolation; wobble position s2U biosynthesis
Parent terms: is a tRNA wobble uridine modification; is a tRNA thio-modification
